STRv D1 MSN, allen brain
Homo sapiens, Human Reference Atlas ASCT+B tables

Located in: ventral striatum
Organ: allen brain
References: https://doi.org/10.64898/2025.12.15.694500

Gene markers (4):
CRYM, AC008574.1, PRLR, LINC01951
